Human immunodeficiency virus 1 Nef (gene: nef)
Homo sapiens, Enrichr library Virus-Host PPI P-HIPSTer 2020

Set type: human proteins that interact, or are predicted to interact, with a virus or viral protein
Resource: http://phipster.org/

Genes (81):
- CRK (CRK proto-oncogene, adaptor protein)
- DLG2 (discs large MAGUK scaffold protein 2)
- B2M (beta-2-microglobulin)
- SLA2 (Src like adaptor 2)
- DOCK1 (dedicator of cytokinesis 1)
- PACSIN1 (protein kinase C and casein kinase substrate in neurons 1)
- GRAPL (GRB2 related adaptor protein like)
- NOXA1 (NADPH oxidase activator 1)
- BLK (BLK proto-oncogene, Src family tyrosine kinase)
- STAC2 (SH3 and cysteine rich domain 2)
- PPP1R13B (protein phosphatase 1 regulatory subunit 13B)
- SH3D19 (SH3 domain containing 19)
- EPS8L1 (EPS8 signaling adaptor L1)
- BCAR1 (BCAR1 scaffold protein, Cas family member)
- ATM (ATM serine/threonine kinase)
- SHANK3 (SH3 and multiple ankyrin repeat domains 3)
- TNK2 (tyrosine kinase non receptor 2)
- ABL2 (ABL proto-oncogene 2, non-receptor tyrosine kinase)
- UBASH3A (ubiquitin associated and SH3 domain containing A)
- ITSN1 (intersectin 1)
- NCKIPSD (NCK interacting protein with SH3 domain)
- MYO1E (myosin IE)
- STAT3 (signal transducer and activator of transcription 3)
- SH3BP4 (SH3 domain binding protein 4)
- GRB2 (growth factor receptor bound protein 2)
- RIMBP3B (RIMS binding protein 3B)
- MAP3K9 (mitogen-activated protein kinase kinase kinase 9)
- SPTAN1 (spectrin alpha, non-erythrocytic 1)
- KALRN (kalirin RhoGEF kinase)
- CTTN (cortactin)
- TERF2 (telomeric repeat binding factor 2)
- ABI3 (ABI family member 3)
- MATK (megakaryocyte-associated tyrosine kinase)
- RIMBP3 (RIMS binding protein 3)
- SH3YL1 (SH3 and SYLF domain containing 1)
- SORBS2 (sorbin and SH3 domain containing 2)
- ITK (IL2 inducible T cell kinase)
- SH3KBP1 (SH3 domain containing kinase binding protein 1)
- FYN (FYN proto-oncogene, Src family tyrosine kinase)
- CD2AP (CD2 associated protein)
- HCK (HCK proto-oncogene, Src family tyrosine kinase)
- DLG3 (discs large MAGUK scaffold protein 3)
- STAC3 (SH3 and cysteine rich domain 3)
- ABL1 (ABL proto-oncogene 1, non-receptor tyrosine kinase)
- FRK (fyn related Src family tyrosine kinase)
- NCF4 (neutrophil cytosolic factor 4)
- Q66K37
- DOCK5 (dedicator of cytokinesis 5)
- TNK1 (tyrosine kinase non receptor 1)
- MAP3K10 (mitogen-activated protein kinase kinase kinase 10)
- DOCK4 (dedicator of cytokinesis 4)
- NCK1 (NCK adaptor protein 1)
- PLCG1 (phospholipase C gamma 1)
- SLA (Src like adaptor)
- GRAP2 (GRB2 related adaptor protein 2)
- TXK (TXK tyrosine kinase)
- MIA3 (MIA SH3 domain ER export factor 3)
- MIA (MIA SH3 domain containing)
- PIK3R2 (phosphoinositide-3-kinase regulatory subunit 2)
- HCLS1 (hematopoietic cell-specific Lyn substrate 1)
- PRMT2 (protein arginine methyltransferase 2)
- FGR (FGR proto-oncogene, Src family tyrosine kinase)
- CSK (C-terminal Src kinase)
- SRGAP3 (SLIT-ROBO Rho GTPase activating protein 3)
- CRKL (CRK like proto-oncogene, adaptor protein)
- LCK (LCK proto-oncogene, Src family tyrosine kinase)
- SRMS (src-related kinase lacking C-terminal regulatory tyrosine and N-terminal myristylation sites)
- GRAP (GRB2 related adaptor protein)
- MNMIP1 (manchette microtubule inner protein 1)
- ARHGEF37 (Rho guanine nucleotide exchange factor 37)
- SNX18 (sorting nexin 18)
- SH3PXD2A (SH3 and PX domains 2A)
- MCF2L (MCF.2 cell line derived transforming sequence like)
- MIA2 (MIA SH3 domain ER export factor 2)
- SRC (SRC proto-oncogene, non-receptor tyrosine kinase)
- NPHP1 (nephrocystin 1)
- MPP1 (MAGUK p55 scaffold protein 1)
- SH3RF1 (SH3 domain containing ring finger 1)
- LYN (LYN proto-oncogene, Src family tyrosine kinase)
- NEBL (nebulette)
- DOCK2 (dedicator of cytokinesis 2)
